microRNA set: FAM71E1
Species: Homo sapiens
Database: miEAA, miRTarBase mature

microRNAs (1):
- hsa-miR-192-5p
